Organism: Danio rerio
Source: Gene Ontology annotations
Aspect: cellular component
Evidence codes: IBA biological aspect of ancestor

Genes annotated directly (1):
- arhgap44a (Rho GTPase activating protein 44a): is active in, IBA

Further genes annotated to more specific terms (51):
- fap (fibroblast activation protein, alpha)
- gabra6b (gamma-aminobutyric acid type A receptor subunit alpha6b)
- kcnc3b (potassium voltage-gated channel subfamily C member 3b)
- shisa9b (shisa family member 9b)
- gabra1 (gamma-aminobutyric acid type A receptor subunit alpha1)
- lcp1 (lymphocyte cytosolic protein 1 (L-plastin))
- antxr1b (ANTXR cell adhesion molecule 1b)
- pacsin1b (protein kinase C and casein kinase substrate in neurons 1b)
- myo6a (myosin VIa)
- gper1 (G protein-coupled estrogen receptor 1)
- gabrg1 (gamma-aminobutyric acid type A receptor subunit gamma1)
- antxr1d (ANTXR cell adhesion molecule 1d)
- si:ch73-334d15.4 (si:ch73-334d15.4)
- shisa7a (shisa family member 7a)
- antxr1c (ANTXR cell adhesion molecule 1c)
- mtmr9 (myotubularin related protein 9)
- plekho1b (pleckstrin homology domain containing O1b)
- myo1ca (myosin Ic, paralog a)
- psda (pleckstrin and Sec7 domain containing a)
- adgrv1 (adhesion G protein-coupled receptor V1)
- myo1cb (myosin Ic, paralog b)
- ripor2 (RHO family interacting cell polarization regulator 2)
- lamp5 (lysosome associated membrane protein 5)
- pacsin2 (protein kinase C and casein kinase substrate in neurons 2)
- sh3yl1 (SH3 and SYLF domain containing 1)
- coro1ca (coronin 1Ca)
- vaspb (vasodilator stimulated phosphoprotein b)
- psd3l (pleckstrin and Sec7 domain containing 3, like)
- eps8l1b (EPS8 signaling adaptor L1b)
- gabra2a (gamma-aminobutyric acid type A receptor subunit alpha2a)
- eps8l3b (EPS8 signaling adaptor L3b)
- gabra5 (gamma-aminobutyric acid type A receptor subunit alpha5)
- clasp2 (cytoplasmic linker associated protein 2)
- fermt2 (FERM domain containing kindlin 2)
- myo6b (myosin VIb)
- kcnc1b (potassium voltage-gated channel subfamily C member 1b)
- gabra6a (gamma-aminobutyric acid type A receptor subunit alpha6a)
- dagla (diacylglycerol lipase, alpha)
- myo1ha (myosin IHa)
- psd2 (pleckstrin and Sec7 domain containing 2)
- atp6ap2 (ATPase H+ transporting accessory protein 2)
- shisa9a (shisa family member 9a)
- them4 (thioesterase superfamily member 4)
- plekho1a (pleckstrin homology domain containing O1a)
- itgb1a (integrin subunit beta 1a)
- eps8l3a (EPS8 signaling adaptor L3a)
- aif1l (allograft inflammatory factor 1 like)
- nckap1 (NCK-associated protein 1)
- pacsin1a (protein kinase C and casein kinase substrate in neurons 1a)
- antxr1a (ANTXR cell adhesion molecule 1a)
- shisa7b (shisa family member 7)

GO term: leading edge membrane
The portion of the plasma membrane surrounding the leading edge of a motile cell.
Identifier: GO:0031256
Parent terms: is a cellular anatomical structure; part of plasma membrane; part of cell leading edge
Child terms with annotated genes: lamellipodium membrane (8); ruffle membrane (24); neuron projection membrane (22)
